GO term: metaphase chromosome alignment
Species: Drosophila melanogaster
Database: Gene Ontology annotations
Description: A chromosome localization process whereby chromosomes are positioned in a specific order and orientation at the metaphase plate (spindle equator), during chromosome segregation. This alignment ensures that each daughter cell will receive the correct number of chromosomes during cell division.
Identifier: GO:0051310
Parent terms: is a chromosome localization; part of nuclear chromosome segregation
Child terms with annotated genes: mitotic metaphase chromosome alignment (21); attachment of spindle microtubules to kinetochore (17); meiotic metaphase chromosome alignment (4)
Aspect: biological process
Evidence codes: IBA biological aspect of ancestor; IDA direct assay; IMP mutant phenotype

Genes annotated directly (3):
- Chro (Chromator): involved in, IMP PMID:19632217
- Incenp (Inner centromere protein): involved in, IMP PMID:11352945; IBA
- Top2 (Topoisomerase 2): involved in, IDA PMID:14600258

Further genes annotated to more specific terms (29):
aurB, aust, borr, Cenp-C, chb, cid, cmet, CycB, DCTN2-p50, gammaTub37C, His3.3A, His3.3B, Klp67A, Kmn1, Kmn2, Mad1, Mis12, Mps1, Ndc80, Nnf1a, Nnf1b, nsl1, nudE, Nuf2, polo,
Pp1-87B, Spc105R, Spc25, ssp2
